spore inner membrane
Schizosaccharomyces pombe, Gene Ontology annotations

The membrane surrounding the spore core (endospore core) that separates it from its external environment.

Identifier: GO:0140549
Parent terms: is a membrane
Aspect: cellular component
Evidence codes: EXP inferred from experiment; ISS sequence or structural similarity

Genes annotated directly (1):
- wtf13 (wtf meiotic drive antidote Wtf13;wtf meiotic drive poison Wtf13): located in, EXP PMID:30475921; EXP PMID:32032353

Genes annotated directly: located in, ISS (13):
wtf18, wtf10, wtf9, wtf19, wtf4, wtf21, wtf20, wtf16, wtf23, wtf25, wtf5, wtf7, wtf15
